microRNA set: Hnrnpf
Species: Mus musculus
Database: miEAA, NPInter mature

microRNAs (10):
mmu-miR-295-3p, mmu-miR-214-3p, mmu-miR-409-3p, mmu-miR-22-3p, mmu-miR-582-3p, mmu-miR-29a-3p, mmu-miR-33-3p, mmu-miR-509-3p, mmu-miR-384-3p, mmu-miR-203-3p
